# MP_INCREASED_BONE_MINERAL_DENSITY

Organism: Mus musculus
Source: MSigDB 2026.2.Mm, Mammalian Phenotype Ontology

increase in the quatitative measurment value of mineral content of bone; BMD is used as an indicator of bone strength used as a measure of structural strength and screen for osteoporosis; bone mineral density is the ratio of bone mineral content to bone size

Members (200):
Gabrb1, Ano5, Gm4922, Myo1c, Calca, Babam2, Notum, Pzp, Cnnm2, Sirt2, Ids, Gpsm3, Dlg3, Acmsd, Eid2b, Col1a2, Cxxc5, Cnr1, Plekhm1, Foxn1, Bach1, Dnmt3l, Camk4, Alox5, Dcstamp,
Anks1, Ppp4r1, Caskin2, Thbs2, Hpcal4, Fbxo30, Bmp3, Atf7, Ccdc92, Selenow, Epg5, Cnmd, Ube2q2l, Nos3, Slx4, A430005L14Rik, Phospho1, Zhx3, Tmem42, Psd3, Clcf1, Clcn7, Acp5, Tial1, Rgs10,
Ostf1, Tmem64, Rab33b, Sostdc1, Gsto2, Eef1b2, Khdrbs1, Pex3, Slc39a5, Hip1, Vdr, Fkbp11, Tnfrsf11a, Il20ra, Galnt3, Osbpl3, Csf1r, Ctsh, Esr1, Rimoc1, Frzb, Lrp5, Clec3a, Arid4b, Cd5l,
Sost, Sapcd1, Glmn, Tyrobp, Cox7a2, Lgals3, Spp1, Lrrk1, Snap47, Mir185, Dppa1, Mast2, Strn4, Pls3, Tango2, Siglec15, Trh, Msx3, Pbx3, Hmmr, Il6st, Sqstm1, Anxa1, Pitpnc1, Nos2,
Slc37a2, Tlr4, Snap29, Spns2, Tm4sf19, Wnt5b, Stpg4, Alkbh8, Dscc1, Arsb, Tnf, Thra, Idua, Ddhd1, Rsf1, Ank, Col1a1, Setd3, Tcirg1, Defb14, Adprs, Slc5a2, Dll1, Hdac6, Tnfrsf1a,
Acbd5, F2r, Ager, Arsj, Pi16, Gda, Mtx2, Kpna4, Ghrhr, Apoe, Fahd2a, Jdp2, Arrdc2, Ackr1, Nos1, Smurf1, Parvb, Stard5, Ctsk, Far1, Tcf7l2, Plekha1, Spink14, Pomk, Adipoq,
Timm50, Rabl6, Amer1, Zdhhc16, Calcoco1, Sgsh, Nbr1, Hat1, Nlgn3, Pttg1ip, Tnfsf11, Traf6, Mstn, Xylb, Pyy, Cbr4, Gdap2, Ptpn2, Pth, Zfp148, Gja1, Rbm22, Secisbp2l, Mlec, Cd14,
B3galt2, Ccdc154, Lipe, Grem2, Chsy3, Calcr, Ahsg, Dop1b, Orc1, U2af2, Adpgk, Ap4e1, Fam120a, Tex261, Etnk1, Col27a1, Hcst, Tm4sf4, Naa10, Rep15, Gdf5, Mturn, Sh3bp2, Setd1a, C8a

Exact source: MP:0000062
